Gene list: Diphtheria
Species: Homo sapiens
Database: Harmonizome dataset DISEASES Text-mining Gene-Disease Association Evidence Scores 2025
Description: A primary bacterial infectious disease that is characterized by sore throat, low fever, and an adherent membrane (a pseudomembrane) on the tonsils, pharynx, and/or nasal cavity. A milder form of diphtheria can be restricted to the skin. It is caused by Corynebacterium diphtheriae, an aerobic Gram-positive bacterium. Diphtheria toxin spreads through the bloodstream and can lead to potentially life-threatening complications that affect other organs of the body, such as the heart and kidneys. (Experimental Factor Ontology, EFO_0005549)
Set type: disease
Association: gene-disease associations from automated text-mining of biomedical literature
Measurement: association by text-mining

Genes (1327):
HBEGF, EEF2, ITGAX, CD4, CD8A, FOXP3, ITGAM, IL2, IFNG, PTPRC, DPH2, DPH1, IL10, CD207, IL4, ITGAE, CD19, CX3CR1, ZBTB46, TNF, CSF2, CD86, FCGR3A, IL6, FCGR3B,
CCR2, CSF1R, IL3, CD80, SIGLEC1, IL1B, TGFB1, DPH5, IL13, IL17A, ALB, CD40, IL3RA, SELL, DHRS2, CLEC4C, AOC3, IL5, DPH7, BATF3, CTLA4, CCR7, TLR4, CD69, LGR5,
CD28, DPH3, DNAJC24, TLR7, RAG1, TLR9, CD44, MPPE1, FCGR1A, FLT3LG, EGF, LY75, LY75-CD302, FURIN, RAG2, LOX, TLR2, ZC3HAV1, IL15, CD27, FCGR2B, PARP10, CD40LG, XCR1, CCL2,
PECAM1, ICOS, CSF1, PARP3, GZMB, ERVW-1, MRC1, IL7R, MYD88, PARP2, TBX21, PARP12, PARP15, IL2RA, CD274, TLR3, TNKS, IFNA1, IL1A, ACTB, INS, FCGR2A, IL33, CD22, TFRC,
MACROD1, CXCR5, TNFRSF18, IL7, CCL3, GAPDH, CXCL10, TK2, IL18, THY1, ERVFRD-1, PARG, CXCL12, ERV3-1, KIT, CLEC4F, PARP14, PARP16, POU4F3, PARP1, H2BC21, CXCR4, CXCR3, AGRP, NES,
PRF1, KLRG1, CCR5, ANTXR2, IFNB1, TLR5, PXDN, SLC4A1, PXDNL, PDGFRA, PYDC1, AIF1, CCL5, EGFR, SCN10A, CLEC9A, TNFRSF4, OARD1, PARP9, CD38, CD276, SIRPA, CD68, TNKS2, IFNAR1,
CD34, NCR1, CASP3, MFSD6, NCAM1, IDO1, STAT3, FOS, IL22, SLC17A6, IRF8, MAPK3, SLC32A1, P4HB, EPCAM, CTNNB1, CLEC7A, LAG3, ITIH4, FN1, NPY, HAVCR2, CXCL9, FLT3, GATA3,
ADCY10, ART5, NEUROG3, IL2RG, PAX7, CSF3, IRF4, SOX9, TP53, GLB1, CD33, FCGRT, ARG1, CCL4, IL4R, AKT1, CD1D, ANTXR1, CXCL1, ERBB2, TSLP, TRPT1, HPRT1, CD24, CCR6,
RIC8B, CD5, PGK1, CXCL8, BCL2, RBFOX3, LTF, AVIL, LGALS4, ICAM1, TRPV1, CCRL2, TNFRSF9, MACROD2, TNFSF13B, DPH6, ATOH1, LYVE1, CCL21, KITLG, MOG, CCL17, PDCD1, CSPG4, AREG,
ACKR2, LAMP1, CD3E, MRGPRD, PAX4, CCL19, CCL22, ENTPD1, STAT1, PDGFRB, EPX, LCK, NRP1, GCG, NT5E, OPN4, CD209, GFAP, CX3CL1, CASP1, TIMD4, TLR8, CD47, HOPX, PMEL,
DNTT, MYC, TGFA, PARP6, ACE2, KLRK1, TIPARP, MTOR, CPA3, POTEF, VCAM1, ST8SIA2, BST2, SCAI, SLAMF1, FGF2, SPI1, SIX2, STAT5A, IL1R1, STAT5B, CD163, IL9, UCP1, MSLN,
MERTK, IL2RB, CRP, CR2, LOC102723996, SST, SLC17A8, BCL2L1, PVALB, CD83, MYOM2, ID2, DLL1, PARP11, CD70, CPA4, IDO2, ZP3, TAC1, IRF7, FASLG, HPF1, PRDM1, SPN, NFKB1,
IL13RA2, IL15RA, EMX1, PDPN, TNFSF4, CD1C, BMI1, PF4, PIK3CD, TIGIT, GLI1, PDCD1LG2, PLP1, CCL11, BCR, COL1A1, COMMD3-BMI1, PIK3CG, CD9, GAD1, SOX2, TMEM119, PIK3CB, CIAO3, TEK,
EOMES, ANXA5, STAT6, PIK3CA, KDR, SDC1, PMCH, HCRT, ICOSLG, BCL6, CD2, FAS, DTX3L, LEP, IL34, IGF1, WT1, SLC17A7, CDH1, CCR9, BDNF, TLR1, SHH, NR4A1, SFTPC,
MATK, LEPR, SP7, NLRP3, SRC, POMC, PPARG, GFM1, NGF, NKX6-2, NKX6-1, PGK2, CD200, DBX1, SYK, TH, RSPO1, HIF1A, APLF, IL33R, CXCL13, AFDN, EPYC, PRRX1, MUC1,
GAST, MYF5, ALDH1A2, ASCL2, OLFM4, IRF3, EEF1A1, APOE, NTSR1, PARP4, LIF, MMP9, CXCR2, CDH5, SCARB1, RND1, FGF10, CD36, CCL20, PARP8, POSTN, ITGAL, BMP4, AXIN2, FCER1A,
IL10RA, LRIG1, OLIG2, ITGB2, CTAG1B, CALML4, DLL4, WNT3A, CALCA, HSPA4, SALL1, CALML3, C3, H3-3B, SCARB2, TRPA1, ITGA4, FGF7, MBP, CD52, CALML6, HSP90AB1, HSP90AA1, POU4F2, CALML5,
JUN, TNFRSF1A, PDYN, AGT, ISL1, ESR1, CYCS, CALM3, STX1A, H3C12, CLEC12A, TNFSF11, GOLPH3, GZMA, PSMA7, H3-4, MYH14, CCR8, SEPTIN4, H3-5, H3C13, NOG, HMGB1, SOX10, JAG1,
CD247, LTBR, TREM2, CGAS, NGFR, PFAS, TNFRSF8, CCR3, CCR1, PAX2, KLRC1, DCLK1, LOC102723407, NTAN1, ENG, GATA1, NTRK1, PTF1A, STX2, ART3, ITGA2, IFIH1, FGF8, DNAH8, MAFB,
SPP1, LRP1, KRT14, NEUROD1, DDX53, CALR, SCGB1A1, IL17F, MX1, IFNA2, FGF9, EMCN, MPO, NOD2, RHOA, PROM1, SFTPA1, ARG2, CALB1, KRAS, CCL24, B3GAT1, PTEN, CXCL11, CEP70,
CREB1, CLEC4E, ATP7A, AICDA, ENPEP, IFNGR1, GPT, B2M, GJA1, PAX6, TNFRSF13C, MCL1, GCGR, DCX, CD81, CASP8, PIGR, KRT5, RNF146, EEF1A2, RORC, CTSS, GPR183, KLRD1, APP,
TNFRSF13B, SFTPA2, TLR6, AHR, UCN3, FOXD1, XCL1, CXCL2, BGLAP, FOXL1, NOTCH2, HLA-A, FCER1G, FGF5, MC4R, FGF18, CCL1, RSPO3, FIMP1, BAX, THBD, CHAT, WNT1, GDNF, IL12RB1,
TYROBP, FGF4, PKD2L1, FGF6, PLAU, RBPJ, GHRL, CCN2, ITGB1, SEC61A1, CXCR6, ASCL1, ITGA2B, FGF20, CTSB, C5AR1, MYOD1, IL23A, NOTCH1, RUNX1, FGF17, WNT5A, MYO7A, RAB5A, CDC42,
KLF4, MADCAM1, ART1, FGF16, SLC6A5, RUNX2, JAK1, FGF22, DPP4, NPHS2, FGF3, CD48, OXT, CD74, LTB, JAK2, DMP1, S1PR1, FOXO1, TCF7, VSX2, EEA1, PHGDH, LGALS3, MAVS,
AIM2, HGF, FGF13, BIRC5, BTK, SIM1, CASP9, CCL7, CTRB1, PTGS2, POU5F1, ERBB4, SELP, ART4, NKX2-2, MYH6, MYH11, FGF1, CAV1, CXCL5, CD7, FUT4, FLT1, CD63, CDKN2A,
DLG4, TRPM8, COPB1, CTRB2, TCF4, NELFCD, WNT4, HLA-E, LTA, CLEC6A, BHLHA15, IGF2, ACKR4, PPY, FLT4, S100A4, ACE, CAMP, CALB2, NOS2, ADPRH, PNP, INSR, ACKR1, HSPD1,
GAD2, ITGAV, TJP1, ALPP, BCL2L11, GRP, NFATC1, IL13RA1, TGFBR2, ANGPT1, PCNA, P2RY12, CYP27A1, SMAD3, SOST, TERT, SELE, KRT19, GFI1, TGFB2, PVR, SYN1, TTC4, ANPEP, PPIP5K2,
BATF, REG3G, TNFSF10, CD226, MAF, SLC18A3, NCR3, TYR, CD200R1, CCR10, EZH2, NCR2, RHO, CLDN5, ERBB3, ATXN3L, ELANE, TACR1, EGR2, PLIN1, EPO, VEGFC, TNFSF9, SIRT4, BHLHE22,
S100B, SIRT1, ICAM3, DKK1, WNT7B, MAGEA1, IGLL5, CAMK2A, ADIPOQ, BMP2K, ZAP70, NFIL3, ADAM17, MAGEA3, MAPK8IP2, LEF1, PDGFB, CCND1, CYBB, CREM, GAL, ISG15, FOLR2, CLEC4A, PRKACB,
ADAM10, BTLA, HDAC9, IFNA17, LYN, RETNLB, LGR6, ADORA2A, IZUMO1R, ITGA6, GRPR, BTC, DOCK8, NUDT16, PRKACG, PRKCG, GYPC, LCN2, OXTR, IRF1, CLEC10A, WNT2B, TXN, PIEZO2, C1QA,
GSK3B, GP2, PRKACA, WNT3, NFKBIA, SMAD2, MET, KLRC2, IKZF2, ABL1, HLA-DRB1, NTRK2, HNF4A, CNP, NPHS1, SERPINA1, SYT2, LGALS9B, SLCO6A1, PPIA, AXL, IL6R, LGALS9C, CRLF2, CD55,
RELB, TIRAP, ALPI, DIABLO, CD1B, UTS2, HP, SLC1A3, PAX3, REL, CIITA, TRPM5, MNT, PROCR, PROX1, POM121, BMP7, PIK3C3, IL21R, NOD1, IKBKB, MB, CXCR1, NKX2-1, CCL25,
LGALS9, KRT8, MYB, NLRC4, RORA, CARD9, IKZF1, SELPLG, CCK, TYRP1, ADRB3, SHB, MCHR1, PTPN11, NRG1, NANOG, GLP1R, LMX1B, TBK1, CSF3R, CTSK, TMPRSS2, ADRB2, HLA-C, SYP,
PLG, CD1A, TFF2, THBS1, CLDN4, ACTA2, AIRE, DICER1, TNFRSF17, IFNA4, GATA2, DUSP5, XBP1, ENO2, IL11, FAP, CNTF, ATF3, CIDEB, CXCL16, MYOG, CD93, CD2AP, ATM, CSF2RB,
EFNB2, IDH1, TRAF6, TBX18, VIP, IL17RA, TMSB10, MMP2, GATA6, TNFRSF10A, VWF, CDH17, IL12RB2, IL23R, CD46, CD79A, H2AC18, CEACAM5, EGR1, PRTN3, THPO, GDF7, PRL, EIF2AK2, H2AC20,
FOLH1, ATXN3, SLC2A2, EREG, MYF6, LALBA, NEURL4, EPHA2, LDLR, SUCO, ATP12A, VAMP2, IRAK4, RUNX3, UCHL1, TGFBR1, ZP1, KNG1, BRCA1, ATP4A, CCR4, COL1A2, CDH2, IGF1R, AXIN1,
SH2D3C, SMAD4, CD1E, OCLN, XRCC1, JCHAIN, TNFRSF1B, CARTPT, PTN, CCL27, RAD51, BRAF, SCN11A, JAK3, FOLR1, SV2A, ESAM, TGFB3, CD58, IRAK1, H2AB1, EMB, MMP12, LILRB1, PDE6B,
LRRC32, ELN, GPNMB, CTBP2, CD101, TAGLN, HSP90B1, FABP4, GCK, YRDC, SYN3, MME, GRIA2, GATA4, MC3R, GREM1, SOCS3, FADD, RNASE2, CD79B, OMP, MBL2, IL17RB, CRH, CTRL,
KLK3, KCNN3, ACAN, AMHR2, PRKDC, PHC3, NMB, IL5RA, IFNA5, H1-0, LGR4, IFNAR2, PLVAP, TCL1A, IHH, PDGFA, TTR, SPIC, TIMP1, DCT, BCL2L2, PLAUR, WNT9B, SEMA4A, NTS,
CASQ1, LRRC15, PTGER4, XIAP, HRAS, GHSR, MAG, GAS6, BGN, SLC2A1, CR1, FABP7, RELA, FOXA2, MEX3A, RELN, FOXP2, DNMT1, MAPK14, CD300A, ADA, VSIG4, ACP5, TNFRSF10B, DHFR,
CFP, HMOX1, IL18R1, BMP2, AMBP, UNC93B1, NLRP1, GALP, CDKN1A, ITGB7, SLC11A1, NOTCH3, IFNA6, ZEB2, VTN, ZBTB16, HLA-DQB1, TET2, CCL8, IFNA13, CLDN3, KDM1A, CCKBR, NKX3-2, DTX1,
F3, OPRM1, IKBKG, VAV1, NTF3, CFTR, BST1, ITGB8, CD59, FGL2, JAG2, NMBR, LRP5, EDNRA, WAS, IFNA7, TBL1X, PKD1L3, PNMA3, TCF3, COLEC10, GUSB, SYN2, LIG3, DNASE1,
PODXL, INSM2, SRY, CD96, MFSD2A, ZP4, CHGA, DHFR2, SOCS1, KLF2, BACH2, TYRO3, IDH2, STAT2, ITGA1, RIPK1, LY96, EN1, MAP2K1, SLC38A3, IFIT1, GALE, BMPR1A, H2BC5, HAMP,
SH2D3A, CALCRL, TPH1, IFNA16, IFNA14, ALPL, SCN1A, ANXA1, CA2, IL27RA, HLA-B, TCL1B, GNLY, CD3G, PACC1, NR5A1, GRM6, EP300, IFNA21, MSR1, UBC, PPARA, CEACAM8, SH2D1A, GFRA1,
DHX58, PSMD5, GPR17, NRAS, LRBA, EFNB1, C4A, CEBPA, NPM1, PTGDR2, CMA1, IFNA8, COL3A1, IFNA10, CLDN1, CD3D, MIF, ANXA8, SNAI1, SLC26A5, LY6K, PLK1, STUB1, XRCC6, IRF5,
MTFP1, XPO1, ALCAM, DNMT3A, ARX, DST, CYP17A1, KLRB1, MMP13, SIGLEC8, CITED1, EIF2AK3, CD160, LRRC9, IFIT3, ID3, KIR2DL4, GREM2, MMP14, SATB1, MACROH2A1, PPARGC1A, POU4F1, DCN, FGFR1,
DUSP1, CISH, MCAM, RCVRN, TUBB, CANX, LGALS1, SEMA3A, BCL11B, NECTIN2, KCNJ2, APTX, HSPA5, GALK1, GABBR2, CLDN7, FYN, H2AC1, FCAR, LRP2, FOXM1, SPARC, GNAT3, SERPINE1, RBP3,
MAGED4, SOX17, PRDM16, MDM2, GZMK, IL1RN, SRPRA, WNT7A, APOL1, ICAM2, NANOS3, DRD1, AQP5, NEFH, PPEF1, AP5B1, H2BC11, AGER, DRD2, CEBPB, MMP3, DEFA6, RPS6KB1, AFP, KCNA3,
RIPK3, CTCF, PRSS57, CLDN11, H2BC15, GDAP2, IFNGR2, WNT11, RPS23, TSPO, MAGED4B, BECN1, MICB, COL2A1, CD72, MAPT, CDR2, TNFSF18, DLK1, ADAM12, HCST, SIRT6, HDC, SCN9A, P2RX2,
CCL18, PGLS, OAS1, ANK1, ERN1, TYK2, ARRB1, RPL10A, IL27, EDN1, GPR174, GRIN2A, PTH, PCSK6, STING1, SOD1, LBX1, GNAQ, EIF2AK4, ZP2, KRT15, TCF21, MAPK8IP1, MMP7, WLS,
ADGRE2, PYY, SNAP25, MAP2K5, HSD3B1, PHOX2B, MRGPRX2, SCGB3A2, ISL2, MAPK8, TOX, MLKL, GPHN, PF4V1, CADM1, C3AR1, LAMP2, PLCB2, MS4A1, PORCN, FOXN1, SCX, GPA33, SLAMF6, MAN1A1,
PEG3, CSF2RA, STAT4, PMAIP1, REN, RETN, SLC6A3, GRB2, ATG7, PFN4, CTSA, CCKAR, COL18A1, CD244, CDKN1B, FOXJ1, CKM, H2BC4, PFN3, VTCN1, HLA-DMA, SOX3, IKZF4, FOLR3, CHRDL1,
CHD7, TRPC6, MECP2, NTN1, TMEM233, H2BC3, OSM, GSX2, MAPRE3, ATG5, VEGFD, RIT1, HLA-G, GPC3, ZEB1, TNFRSF25, EBF1, DBH, MPL, CKB, MS4A3, NFATC2, MUC5B, PDX1, CLEC1B,
ALDH1L1, CLU
